PMC4404314-pcbi.1004161.s004.docx-0-POU2F1 OCT 1 POU2F1
Homo sapiens, Enrichr library Rummagene transcription factors

Study: PMC4404314
Set type: gene sets mined from supplementary tables of open-access papers
Resource: https://rummagene.com/

Genes (12):
EGR1, USF1, BPTF, NFYA, STAT1, E2F4, ETS1, ARNT, XBP1, STAT5A, NF1, YY1
